Set: GOBP_POSITIVE_REGULATION_OF_T_CELL_RECEPTOR_SIGNALING_PATHWAY
Species: Homo sapiens
Database: MSigDB 2026.2.Hs, GO biological process
Description: positive regulation of T cell receptor signaling pathway
Exact source: GO:0050862

Members (18):
BCL10, CARD11, CCR7, CD226, CD28, CD80, CD81, CD86, IKBKG, KCNN4, LCK, NECTIN2, PRKD2, RAB29, TAOK3, TESPA1, TRAT1, UBR2
